# polyketide metabolic process

Organism: Pseudomonas aeruginosa PAO1
Source: Gene Ontology annotations
Aspect: biological process
Evidence codes: IEA electronic annotation

The chemical reactions and pathways involving polyketides, any of a diverse group of natural products synthesized via linear poly-beta-ketones, which are themselves formed by repetitive head-to-tail addition of acetyl (or substituted acetyl) units indirectly derived from acetate (or a substituted acetate) by a mechanism similar to that for fatty acid biosynthesis but without the intermediate reductive steps.

Genes annotated directly (2):
- PA1401 (hypothetical protein): involved in, IEA
- PA4630 (hypothetical protein): involved in, IEA

Further genes annotated to more specific terms (5):
- ambB (protein AmbB)
- PA1221 (hypothetical protein)
- PA4198 (acyl-CoA synthetase)
- pcpS (4'-phosphopantetheinyl transferase)
- pvdJ (pyoverdine biosynthesis protein PvdJ)

Identifier: GO:0030638
Synonyms: polyketide metabolism
Parent terms: is a secondary metabolic process
Child terms with annotated genes: polyketide biosynthetic process (5); macrolide metabolic process (5)
